Organism: Rattus norvegicus
Source: Alliance of Genome Resources disease annotations
Evidence codes: IEA electronic annotation

Associated genes (1):
- Lyrm4 (LYR motif containing 4): implicated via orthology, IEA based on LYRM4 (Hsa)

Disease: combined oxidative phosphorylation deficiency 19
A combined oxidative phosphorylation deficiency that has material basis in homozygous or compound heterozygous mutation in the LYRM4 gene on chromosome 6p25.1.
Identifier: DOID:0111476
Synonyms: COXPD19; LYRM4-related condition; severe neonatal lactic acidosis due to NFS1-ISD11 complex deficiency
Parent terms: is a autosomal recessive disease; is a combined oxidative phosphorylation deficiency
